Gynostemma pentaphyllum: curated Gene Ontology annotations
Source: UniProt-GOA
Evidence codes: ISS sequence or structural similarity

rRNA N-glycosylase activity (molecular function, GO:0030598)
- Q5F0I3 (Ribosome-inactivating protein gynostemmin): enables, ISS
